thrombocyte differentiation
Danio rerio, FishEnrichr library Phenotype GeneRIF Predicted zscore

Set type: genes predicted for the term from their co-expression with genes already linked to it

Genes (65):
- adgrg1 (adhesion G protein-coupled receptor G1)
- ak2 (adenylate kinase 2)
- apln (apelin)
- aqp1a.1 (aquaporin 1 (Colton blood group) a, tandem duplicate 1)
- barx1 (BARX homeobox 1)
- blvrb (biliverdin reductase B)
- cap1 (cyclase associated actin cytoskeleton regulatory protein 1)
- cbfb (core-binding factor subunit beta)
- cebp1 (CCAAT/enhancer binding protein (C/EBP) 1)
- cnn2 (calponin 2)
- csrnp1a (cysteine and serine rich nuclear protein 1a)
- dlx1a (distal-less homeobox 1a)
- dlx2a (distal-less homeobox 2a)
- dmrt2b (doublesex and mab-3 related transcription factor 2b)
- dysf (dysferlin, limb girdle muscular dystrophy 2B (autosomal recessive))
- ednraa (endothelin receptor type Aa)
- ext2 (exostosin glycosyltransferase 2)
- fam53b (family with sequence similarity 53 member B)
- fgf23 (fibroblast growth factor 23)
- fhl1b (four and a half LIM domains 1b)
- fli1 (Fli-1 proto-oncogene, ETS transcription factor)
- foxc1b (forkhead box C1b)
- gata1a (GATA binding protein 1a)
- gfi1b (growth factor independent 1B transcriptional repressor)
- gnb1a (G protein subunit beta 1a)
- grem2b (gremlin 2, DAN family BMP antagonist b)
- hapln1a (hyaluronan and proteoglycan link protein 1a)
- heatr1 (HEAT repeat containing 1)
- heg1 (heart development protein with EGF like domains 1)
- hes1 (hes family bHLH transcription factor 1)
- hey1 (hes related family bHLH transcription factor with YRPW motif 1)
- iars1 (isoleucyl-tRNA synthetase 1)
- ifng1r (interferon gamma related)
- ilk (integrin linked kinase)
- itga2b (integrin subunit alpha 2b)
- jag1b (jagged canonical Notch ligand 1b)
- jak2a (Janus kinase 2a)
- kdm2aa (lysine demethylase 2A a)
- kdm6bb (lysine demethylase 6B b)
- lepa (leptin a)
- lmo2 (LIM domain only 2 (rhombotin-like 1))
- lpp (LIM domain containing preferred translocation partner in lipoma)
- lrp5 (low density lipoprotein receptor-related protein 5)
- lzts2a (leucine zipper, putative tumor suppressor 2a)
- med12 (mediator complex subunit 12)
- mef2aa (myocyte enhancer factor 2aa)
- meis1b (Meis homeobox 1 b)
- mpx (myeloid-specific peroxidase)
- msna (moesin a)
- myb (MYB proto-oncogene, transcription factor)
- myh11a (myosin, heavy chain 11a, smooth muscle)
- npsn (nephrosin)
- nr2f1b (nuclear receptor subfamily 2, group F, member 1b)
- opa1 (OPA1 mitochondrial dynamin like GTPase)
- pax9 (paired box 9)
- rpl22l1 (ribosomal protein L22-like 1)
- rpl3 (ribosomal protein L3)
- runx1 (RUNX family transcription factor 1)
- sfrp2 (secreted frizzled-related protein 2)
- sox18 (SRY-box transcription factor 18)
- tal1 (T-cell acute lymphocytic leukemia 1)
- tgfb1b (transforming growth factor, beta 1b)
- vegfc (vascular endothelial growth factor c)
- zeb2a (zinc finger E-box binding homeobox 2a)
- zfpm1 (zinc finger protein, FOG family member 1)
